rab24
Danio rerio, FishEnrichr library GO Biological Process 2018

Set type: genes annotated to a Gene Ontology biological process

Genes (50):
rasef2, pak1, phactr4b, pak2b, rabl3, rab8b, rabl2, cdc42l, rab42b, sbk3, si:dkey-13a21, rab10, rac1a, rhoga, zgc:100918, rab38b, gna13a, rab8a, rab12, rhogb, cdc42ep4a, rab14l, rab14, rab42a, phactr4a,
rab38c, rac1l, rab3ab, rab15, rab20, rab27b, dnajc27, pak2a, rac1b, ksr1a, pak4, rab27a, si:dkey-8e10, rab9b, rhogd, ksr1b, rhogc, si:dkey-6b12, gna13b, rab23, si:dkey-16l2, cdc42ep4b, rab33ba, rab9a, rab13
